Organism: Homo sapiens
Source: Harmonizome dataset GO Biological Process Annotations 2025
Set type: biological process
Association: gene-biological process associations from curated gene annotations
Measurement: association by literature curation

Genes (35):
PCK1, CITED2, NKX2-8, WNT4, E2F8, CEBPA, AURKA, PROX1, DNAAF1, UGT1A10, PRKD2, CCDC40, CEBPG, UGT1A8, PRKCSH, COBL, PHF2, UGT1A7, NF1, SLTM, GFER, NPHP3, CCDC39, UGT1A9, PCSK9,
CDK5RAP3, E2F7, ZIC3, LSR, TGFBR3, CEBPB, XBP1, PCK2, ARID5B, IL6

Gene set: liver development
The process whose specific outcome is the progression of the liver over time, from its formation to the mature structure. The liver is an exocrine gland which secretes bile and functions in metabolism of protein and carbohydrate and fat, synthesizes substances involved in the clotting of the blood, synthesizes vitamin A, detoxifies poisonous substances, stores glycogen, and breaks down worn-out erythrocytes. (Gene Ontology, GO_0001889)
Link: http://amigo.geneontology.org/amigo/term/GO:0001889
